Relations of Saccharomyces cerevisiae MRPL51 in curated interaction databases, through Pathway Commons

MRPL51 interacts with ACO1 (IntAct) [PMID 22034500]; ADH2 (IntAct) [PMID 22034500]; ADH3 (IntAct) [PMID 22034500]; BAT1 (IntAct) [PMID 22034500]; BAT2 (IntAct) [PMID 22034500]; CCR4 (BioGRID) [PMID 29158339]; COX20 (BioGRID) [PMID 27550809]; ENO1 (IntAct) [PMID 22034500]; FAS1 (IntAct) [PMID 16429126]; HEM1 (IntAct) [PMID 22034500]; IDH1 (IntAct) [PMID 22034500]; IDH2 (IntAct) [PMID 22034500]; LEU1 (IntAct) [PMID 22034500]; MDH1 (IntAct) [PMID 22034500]; MRM1 (IntAct) [PMID 16429126, 22034500]; MRP1 (IntAct) [PMID 22034500]; MRPL1 (IntAct) [PMID 12392552, 16429126]; MRPL10 (IntAct) [PMID 16429126, 24675956]; MRPL13 (IntAct) [PMID 16429126, 24675956]; MRPL15 (IntAct) [PMID 16429126, 22034500, 24675956]; MRPL16 (IntAct/BioGRID) [PMID 11805826, 16429126, 24675956]; MRPL17 (IntAct) [PMID 16429126, 22034500, 24675956]; MRPL20 (IntAct) [PMID 16429126, 24675956]; MRPL22 (IntAct) [PMID 12392552, 16429126, 24675956]; MRPL23 (IntAct) [PMID 16429126, 22034500, 24675956].
MRPL51 interacts with MRPL24 (IntAct) [PMID 16429126, 24675956]; MRPL27 (IntAct) [PMID 16429126, 24675956]; MRPL28 (IntAct) [PMID 16429126, 22034500, 24675956]; MRPL3 (IntAct) [PMID 16429126, 22034500, 24675956]; MRPL32 (IntAct) [PMID 24675956]; MRPL33 (IntAct) [PMID 24675956]; MRPL35 (IntAct) [PMID 16429126, 22034500, 24675956]; MRPL36 (IntAct) [PMID 16429126, 24675956]; MRPL38 (IntAct) [PMID 24675956]; MRPL39 (IntAct) [PMID 16429126, 24675956]; MRPL4 (IntAct) [PMID 16429126, 24675956]; MRPL40 (IntAct) [PMID 24675956]; MRPL44 (IntAct) [PMID 16429126]; MRPL49 (IntAct) [PMID 22034500, 24675956]; MRPL50 (IntAct) [PMID 12392552, 24675956]; MRPL9 (IntAct) [PMID 16429126, 24675956]; MRPS35 (IntAct) [PMID 22034500]; MRPS9 (IntAct) [PMID 22034500]; NAB2 (BioGRID) [PMID 19840948]; ORC1 (BioGRID) [PMID 20595233]; PCF11 (IntAct) [PMID 14690591]; PGK1 (IntAct) [PMID 22034500]; PWP1 (IntAct) [PMID 16429126]; RPL13A (IntAct) [PMID 22034500]; RPL32 (IntAct) [PMID 22034500].
MRPL51 interacts with RPS5 (IntAct) [PMID 22034500]; RRP12 (IntAct) [PMID 16429126]; SDH1 (IntAct) [PMID 22034500]; SHQ1 (IntAct) [PMID 16429126]; SSA2 (IntAct) [PMID 22034500]; TIF1 (IntAct) [PMID 22034500]; TPI1 (IntAct) [PMID 22034500]; TPS2 (IntAct) [PMID 16429126]; TYW1 (IntAct) [PMID 16429126]; UTP20 (IntAct) [PMID 16429126]; XRN1 (IntAct) [PMID 16429126].
MRPL51 is in a complex with MRPL1 (IntAct) [PMID 14681455, 25609543, 28154081]; MRPL10 (IntAct) [PMID 14681455, 25609543, 28154081]; MRPL11 (IntAct) [PMID 14681455, 25609543, 28154081]; MRPL13 (IntAct) [PMID 14681455, 25609543, 28154081]; MRPL15 (IntAct) [PMID 14681455, 25609543, 28154081]; MRPL16 (IntAct) [PMID 14681455, 25609543, 28154081]; MRPL17 (IntAct) [PMID 14681455, 25609543, 28154081]; MRPL19 (IntAct) [PMID 14681455, 25609543, 28154081]; MRPL20 (IntAct) [PMID 14681455, 25609543, 28154081]; MRPL22 (IntAct) [PMID 14681455, 25609543, 28154081]; MRPL23 (IntAct) [PMID 14681455, 25609543, 28154081]; MRPL24 (IntAct) [PMID 14681455, 25609543, 28154081]; MRPL27 (IntAct) [PMID 14681455, 25609543, 28154081]; MRPL28 (IntAct) [PMID 14681455, 25609543, 28154081]; MRPL3 (IntAct) [PMID 14681455, 25609543, 28154081]; MRPL32 (IntAct) [PMID 14681455, 25609543, 28154081]; MRPL33 (IntAct) [PMID 14681455, 25609543, 28154081]; MRPL35 (IntAct) [PMID 14681455, 25609543, 28154081]; MRPL36 (IntAct) [PMID 14681455, 25609543, 28154081]; MRPL37 (IntAct) [PMID 14681455, 25609543, 28154081]; MRPL38 (IntAct) [PMID 14681455, 25609543, 28154081]; MRPL39 (IntAct) [PMID 14681455, 25609543, 28154081]; MRPL4 (IntAct) [PMID 14681455, 25609543, 28154081]; MRPL40 (IntAct) [PMID 14681455, 25609543, 28154081]; MRPL44 (IntAct) [PMID 14681455, 25609543, 28154081].
MRPL51 is in a complex with MRPL49 (IntAct) [PMID 14681455, 25609543, 28154081]; MRPL50 (IntAct) [PMID 14681455, 25609543, 28154081]; MRPL9 (IntAct) [PMID 14681455, 25609543, 28154081].